Gene set: EIF3J
Species: Homo sapiens
Database: Harmonizome dataset Pathway Commons Protein-Protein Interactions
Description: eukaryotic translation initiation factor 3, subunit J. This gene encodes a core subunit of the eukaryotic initiation factor 3 complex, which participates in the initiation of translation by aiding in the recruitment of protein and mRNA components to the 40S ribosome. There are pseudogenes for this gene on chromosomes 1, 3, and 9. Alternative splicing results in multiple transcript variants encoding different isoforms. [provided by RefSeq, Sep 2013] (NCBI Entrez Gene Database, 8669)
Link: http://www.ncbi.nlm.nih.gov/gene/8669
Set type: interacting protein
Association: protein-protein associations from low-throughput or high-throughput protein-protein interaction data
Measurement: association by data aggregation

Genes (295):
AAK1, ABCE1, ABL2, ACOX3, ACTB, ACTN4, ACVR1, ACVR1B, ACVR2B, ADAM28, ADCK1, ADGRB1, ADK, ADRM1, AFF4, AHRR, ALDOA, ALPK3, ANAPC5, ANAPC7, ANP32A, ANXA2, AP2A1, AP2B1, AP2M1,
ARAF, ARK2N, ARPC5, ASCC3, ATAD3B, ATF2, ATP5F1A, ATP5F1B, ATP5F1C, AURKA, AURKB, AUTS2, AZI2, BCAS2, BCR, BMP2K, BMPR1A, BRAF, BRD2, BRD3, BRD4, BTK, C2CD5, CAD, CAMK2B,
CAMK2D, CAMK2G, CAMKK2, CASP3, CCDC59, CCNH, CCNL1, CCNL2, CDC5L, CDK1, CDK11A, CDK11B, CDK12, CDK13, CDK2, CDK5, CDK7, CDK9, CLK1, CLNS1A, COIL, COQ8A, CSK, CSNK1A1, CSNK1D,
CSNK1E, CSNK1G3, CSNK2A1, CSNK2A2, CSNK2B, DCAF7, DCK, DCTPP1, DDR1, DDX3X, DEK, DOK1, DOK2, DPYSL2, DYRK1A, EEF1D, EFCAB14, EIF2AK1, EIF2AK4, EIF3A, EIF3B, EIF3C, EIF3D, EIF3E, EIF3F,
EIF3G, EIF3H, EIF3I, EIF3K, EIF3L, EIF3M, EIF4A1, EIF4A2, EIF4B, EIF4E, EIF4E2, EIF4G1, EIF4G2, EIF4G3, EIF5, EIF6, EPHB1, EPHB2, EPHB4, FBRS, FBRSL1, FER, FGFR1, FRYL, FYN,
G3BP1, GAK, GAPVD1, GCA, GFPT1, GNB5, GOLM1, GPATCH2, GPC4, GRAMD1A, GSK3A, GSK3B, GTPBP4, HADHA, HADHB, HAGHL, HCK, HECW2, HIPK1, HIRIP3, HNRNPU, HRNR, HSP90AA1, HSP90AB1, IMMT,
INPPL1, JAK1, JAK2, KIT, KMT2A, LIMK1, LIMK2, LRRK2, LSM14A, LYN, MAGED1, MAP2K2, MAP3K11, MAP3K2, MAP3K3, MAP3K4, MAP4K2, MAP4K5, MAPK1, MAPK14, MAPK3, MAPK6, MAPK9, MARK1, MARK2,
MARK3, MARK4, MELK, MLLT1, MNAT1, MTOR, NCK2, NEK11, NEK9, NKAP, NKAPD1, NKX1-1, NLK, NOLC1, NQO2, NRP1, NTRK1, PAK4, PCGF3, PCGF5, PDE4A, PDHA1, PDPK1, PIP4K2A, PIP4K2B,
PIP4K2C, PKMYT1, PKN1, PKN3, PLK4, PLRG1, PNN, POLDIP3, PRKAA1, PRKAB1, PRKAB2, PRKCA, PRKCB, PRKCD, PRKCQ, PRKD2, PRKDC, PRMT1, PRPF19, PRPSAP2, PRRC2A, PRRC2B, PRRC2C, PTK2, PTK2B,
PTPN18, QPCTL, RING1, RIPK2, RNF111, RNF2, RPS15, RPS6KA1, RPS6KA2, RPS6KA3, RPSA, RRP1B, RYBP, SACK1A, SAP18, SAP30BP, SDAD1, SDC2, SEC16A, SHC1, SIAH1, SIK2, SIK3, SLK, SPEG,
SPIN1, SQSTM1, SRC, SRRM1, SRRM2, SSB, STK16, SUMO2, SYK, TADA3, TANK, TAOK1, TAOK3, TBK1, TBKBP1, TCOF1, TEC, TESK2, TGFBR1, THRAP3, TMEM94, TMX1, TNFRSF14, TNIK, TNK1,
TNK2, TPD52L1, TTC1, TTN, TUBA1B, TUBB, TYK2, UBC, ULK3, VGF, WDR5, WEE1, XRCC5, YAF2, YES1, YWHAE, YWHAG, YWHAQ, ZC3H18, ZNF687
